Organism: Homo sapiens
Source: Harmonizome dataset InterPro Predicted Protein Domain Annotations
Set type: protein domain
Association: protein-protein domain associations by sequence similarity to domain signatures
Measurement: association by computational motif search

Genes (24):
SFRP2, SFRP4, NTN4, AGRN, PCOLCE2, FRZB, ADAMTSL5, WFIKKN2, NTN5, NTN3, SFRP1, WFIKKN1, TIMP2, C3, TIMP3, NTN1, PCOLCE, C4B_2, C5, C17orf58, C4A, SFRP5, TIMP1, TIMP4

Gene list: Tissue inhibitor of metalloproteinases-like, OB-fold
Link: https://www.ebi.ac.uk/interpro/entry/IPR008993
